GO term: detection of visible light
Species: Caenorhabditis elegans
Database: Gene Ontology annotations
Description: The series of events in which a visible light stimulus is received by a cell and converted into a molecular signal. A visible light stimulus is electromagnetic radiation that can be perceived visually by an organism; for organisms lacking a visual system, this can be defined as light with a wavelength within the range 380 to 780 nm.
Identifier: GO:0009584
Parent terms: is a detection of light stimulus
Aspect: biological process
Evidence codes: IEA electronic annotation

Genes annotated directly: involved in, IEA (5):
- ZK813.5 (G-protein coupled receptors family 1 profile domain-containing protein)
- npr-3 (Neuropeptide receptor 3)
- F57C9.6 (G-protein coupled receptors family 1 profile domain-containing protein)
- sro-1 (G-protein coupled receptors family 1 profile domain-containing protein)
- nmur-3 (G-protein coupled receptors family 1 profile domain-containing protein)
